PMC6824562-pone.0224148.s009.xlsx-LNCaP DOWN-GeneNames
Homo sapiens, Enrichr library Rummagene signatures

Study: PMC6824562
Set type: gene sets mined from supplementary tables of open-access papers
Resource: https://rummagene.com/

Labelled down (73):
ACIN1 AHNAK AKAP11 ANLN ANTXR1 AP3B1 ARHGAP29 ARHGAP5 ARHGEF2 CANX CAV1 CCDC6 CHD1L CTTN CTTNBP2NL DHCR7 DHX57 DUT DYNC1LI1 EIF3J EIF4G1 FLNC FMNL1 FMNL2 FREM1
GAPVD1 GOLGA4 HNRNPA1 HNRNPA1L2 HNRNPA1L3 KPNA2 KPNA3 LIMA1 LMNA MAP4 MFF MKI67 MYH9 NCBP1 NELFE NF1 NMT1 NOLC1 NRBP1 NRDC PALLD PDS5A PLEC PPHLN1 PTPN12
RRAS2 SART1 SCAMP3 SLC38A1 SORBS3 SQSTM1 SRRM1 STMN1 STRN3 TBC1D4 TJAP1 TJP2 TMX1 TOMM22 TOP1 TOP2A TP53BP1 UFD1 USP8 WDR26 WDR44 ZFR ZYX
